Connecting Tubule Intercalated Cell Type A, kidney
Homo sapiens, Human Reference Atlas ASCT+B tables

Located in: Connecting Tubule
Organ: kidney
References: PMID:31249312, PMCID:PMC6597610; https://doi.org/10.1038/s41467-019-10861-2; PMID:32358040; https://doi.org/10.1681/ASN.2020010071

Gene markers (5):
AQP6, NXPH2, SLC26A7, SLC4A1, SLC8A1
